Disease: adult-onset citrullinemia type I
Species: Homo sapiens
Database: GenCC gene-disease validity submissions
Identifier: MONDO:0016601

Genes (1):
- ASS1 (argininosuccinate synthase 1): supportive (autosomal recessive, Orphanet) PMID:20301631
